# cocaine

Organism: Homo sapiens
Source: DrugCentral

Targets (18):
- ADRA1A (adrenoceptor alpha 1A): pKi 5.68; gpcr
- SCN3A (sodium voltage-gated channel alpha subunit 3): pIC50 4.31; ion channel
- SLC6A4 (solute carrier family 6 member 4): pKi 6.92; transporter
- HTR3A (5-hydroxytryptamine receptor 3A): pKi 5.71; ion channel
- SIGMAR1 (sigma receptor chaperone 1): pKi 5.05; membrane receptor
- HTR3B (5-hydroxytryptamine receptor 3B): antagonist; pKi 4.8; ion channel
- HRH1 (histamine receptor H1): pKi 5.67; gpcr
- SCN1A (sodium voltage-gated channel alpha subunit 1): pIC50 4.31; ion channel
- SLC6A3 (solute carrier family 6 member 3): inhibitor; mechanism of action; pKi 7.5; transporter
- SLC6A2 (solute carrier family 6 member 2): pKi 5.57; transporter
- OPRK1 (opioid receptor kappa 1): pIC50 5.1; gpcr
- SLC6A1 (solute carrier family 6 member 1): pIC50 5.5; transporter
- SCN11A (sodium voltage-gated channel alpha subunit 11): ion channel
- SCN2A (sodium voltage-gated channel alpha subunit 2): pIC50 4.31; ion channel
- HTR1B (5-hydroxytryptamine receptor 1B): pKi 5.47; gpcr
- SCN5A (sodium voltage-gated channel alpha subunit 5): ion channel
- KCNH2 (potassium voltage-gated channel subfamily H member 2): pIC50 5.14; ion channel
- CARTPT (CART prepropeptide): transcription factor
